Organism: Homo sapiens
Source: Harmonizome dataset Pathway Commons Protein-Protein Interactions
Set type: interacting protein
Association: protein-protein associations from low-throughput or high-throughput protein-protein interaction data
Measurement: association by data aggregation

Genes (51):
AHCYL1, AMFR, BAG3, BCL2, CCS, COMMD1, CRYAB, DCTN1, DCTN2, DNAJB1, DYNC2LI1, DYNLT1, EEF1D, HDAC6, HECW1, HNF4A, HOXB2, HSPA1B, HSPA4, HSPA8, KARS1, LAMP2, MARCHF5, MAX, MYC,
NBR1, NME1, NME2, OPTN, PARK7, PLS3, PPIA, PPP2CA, PPP3CA, PRDX1, PRDX2, PRDX5, PSMD4, RAC1, RNF19A, SMAD2, SOD2, SPTBN1, SQSTM1, SSR4, STUB1, SUMO4, TAF1, TIAL1, UBC,
UBE3A

Gene list: SOD1
superoxide dismutase 1, soluble. The protein encoded by this gene binds copper and zinc ions and is one of two isozymes responsible for destroying free superoxide radicals in the body. The encoded isozyme is a soluble cytoplasmic protein, acting as a homodimer to convert naturally-occuring but harmful superoxide radicals to molecular oxygen and hydrogen peroxide. The other isozyme is a mitochondrial protein. Mutations in this gene have been implicated as causes of familial amyotrophic lateral sclerosis. Rare transcript variants have been reported for this gene. [provided by RefSeq, Jul 2008] (NCBI Entrez Gene Database, 6647)
Link: http://www.ncbi.nlm.nih.gov/gene/6647
